Organism: Rattus norvegicus
Source: miEAA, miRWalk GO mature

microRNAs (1):
- rno-miR-23b-3p

microRNA set: GO0070410 co smad binding
